Organism: Homo sapiens
Source: CellMarker 2.0
Tissue: Kidney
Condition: normal

Marker genes (1):
- PTPRC (protein tyrosine phosphatase receptor type C): reported as CD45; experiment (PMID 30396694)

Cell type: Pan leukocyte, Kidney
Cell Ontology: CL:0000738
Papers: Natural killer cell infiltration is discriminative for antibody-mediated rejection and predicts outcome after kidney transplantation. Kidney international 2019 (PMID 30396694)
